Organism: Homo sapiens
Source: Harmonizome dataset HuGE Navigator Gene-Phenotype Associations
Set type: phenotype
Association: gene-phenotype associations by automated GWAS curation
Measurement: genetic association by text-mining

Genes (321):
TACC3, PSEN1, HPSE, MPO, EDN1, TYMS, PTGS1, CTNNB1, IDH1, NPR3, MNAT1, GPX1, ICAM1, F12, CLOCK, HSPA1L, MTHFR, PECAM1, HLA-DQA1, SERPINA1, TOP2A, FBXO11, CXCL8, MKI67, HSPA1B,
HTR2A, XRCC1, LTA, TNFAIP6, HLA-DPB1, CELF4, IDH2, GSTT1, CYP2D6, ADRB2, ABCC1, EPHX1, MYT1L, RASA1, NHEJ1, UCP3, GRIK3, THBD, BDNF, BRAF, RET, HTR1A, CD14, SELL, RNF2,
TACR1, CDK6, HLA-DRB4, IL12A, HLA-DQB1, CAT, CD40, NOS3, PDGFB, CFTR, CCR5, C5, FCGR2A, SFTPA2, PIK3CA, CRHBP, UGT1A1, TF, PROM1, DRD2, IL9, NOD2, MMP2, CRP, KIR2DS1,
CFI, PITX2, ASTN2, NOS2, XRCC3, IL1A, C4A, KIR2DL5A, MIF, CHRM2, BRCA2, MUC5B, KRAS, NR3C1, MMP9, GP9, ERCC5, TNFAIP3, NQO1, TLR9, CFH, ESR2, GGH, F8, OPRM1,
VWF, CYBA, IL15, KIF6, FCGR3B, F7, F13B, MBL2, CPB2, CYP19A1, FGFR3, ESR1, HLA-DRB3, TIMP1, PPARG, COL9A2, SCNN1A, GSTO1, SELE, SERPING1, CYP21A2, CDA, CYP3A5, KIR2DS2, FCER2,
CYP11A1, AGTR1, GSDMB, CRHR1, ICOS, MUC2, APOC3, BRCA1, CASR, TAP1, TNFRSF1A, NLGN1, MSH2, IL13, IL1RN, CCND1, LTC4S, ITGA2B, IL5RA, CYP1A1, IFNL3, KIR2DL4, APOA1, LRP2, ITGB1,
APOB, IL4, ITGB2, RXRA, CTNND2, CYP2C19, SULT1A1, LRRK2, MLH1, KIR2DL3, CXCL12, COMT, KDR, GC, MEFV, IL1R1, IL18, ABCA1, GP1BA, SLC6A4, PRSS1, NPM1, ANGPT2, CD86, GSTM4,
KIR2DS5, GPC5, C4B, AR, LDLR, GSTP1, HMOX1, CETP, NFKB1, FCN2, IRAK3, LIPC, GJB2, LPL, IL1B, MT-TL1, NLRP2, KIR3DS1, KIR3DL2, NRXN1, TNF, PDLIM5, BICC1, LPA, PARP1,
TNFRSF1B, CCL11, TIMP2, AXIN2, MDM2, MMP3, GRK5, P2RX7, TCF7, IFNG, WT1, CD46, IL4R, TPH1, APP, CBS, PLAU, FCGR2B, SPINK5, IL23R, TLR4, GNAS, FCGR3A, BTG1, ODC1,
FGB, ERCC1, CYP3A4, HMGB1, IL6, GRIA2, CSF2, MS4A2, TNFRSF10B, SERPINE1, F5, SULT1C2, KIR3DL1, SLC13A2, XPA, SELP, TLR1, NR1I2, VKORC1, F2, ITGA2, STAT6, GSK3B, NRG1, PLAT,
PON2, GSTA1, KIR3DL3, ACE, EDNRA, TGFB1, MUC5AC, CHRNB2, APOE, EGFR, KIR2DL2, ADRB3, CTLA4, IL7R, ERCC4, ABCB1, AGT, HLA-C, TYMP, KIR2DS4, SCGB1A1, ITGB3, HAPLN1, CYP2E1, HLA-B,
VDR, GSTM1, TPH2, IL10, TG, GSTT2, MRC2, TP53, HSPA1A, CALCR, CCL2, CHFR, ERCC2, DRD3, ADD1, HLA-DRB1, CYP2C9, PON1, TLR2, FGFR4, NPPA, C3, FKBP5, MTR, LRP1,
NLRP3, GLI2, FLT3, KIR2DL1, GNB3, KIR2DP1, F13A1, TPMT, CEBPA, IGF1R, VEGFA, KIR2DS3, APOA4, HLA-A, RAD51, CCL5, IL16, WWC1, SPINK1, SFTPA1, PTGS2

Set: Recurrence
